Disease: tendinitis
Species: Saccharomyces cerevisiae S288C
Database: Alliance of Genome Resources disease annotations
Description: Clinical syndrome describing overuse tendon injuries characterized by a combination of PAIN, diffuse or localized swelling, and impaired performance.
Identifier: DOID:971
Synonyms: tendinitides; Tendinopathies; Tendinopathy; Tendinoses; Tendinosis; Tendonitides
Parent terms: is a muscular disease; is a myositis; is a Tendon Injuries
Evidence codes: IEA electronic annotation

Associated genes (1):
- YLR001C (uncharacterized protein): marker via orthology, IEA based on Postn (Rno)
